GO term: response to 3,3',5-triiodo-L-thyronine
Species: Rattus norvegicus
Database: Gene Ontology annotations
Description: Any process that results in a change in state or activity of a cell or an organism (in terms of movement, secretion, enzyme production, gene expression, etc.) as a result of a 3,3',5-triiodo-L-thyronine stimulus.
Identifier: GO:1905242
Synonyms: response to Liothyronin; response to Liothyronine; response to Liothyroninum
Parent terms: is a response to amino acid; is a response to nitrogen compound; is a response to oxygen-containing compound
Child terms with annotated genes: cellular response to 3,3',5-triiodo-L-thyronine (9)
Aspect: biological process
Evidence codes: IEP expression pattern

Genes annotated directly (6):
- Atp5f1b (ATP synthase F1 subunit beta): involved in, IEP PMID:21563808
- Atp5mc2 (ATP synthase membrane subunit c locus 2): involved in, IEP PMID:9163327
- Timm23 (translocase of inner mitochondrial membrane 23): involved in, IEP PMID:12388124
- Timm44 (translocase of inner mitochondrial membrane 44): involved in, IEP PMID:12388124
- Tnf (tumor necrosis factor): involved in, IEP PMID:15019085
- Tomm20 (translocase of outer mitochondrial membrane 20): involved in, IEP PMID:9843712

Further genes annotated to more specific terms (9):
- Myh7 (myosin heavy chain 7)
- Myh6 (myosin heavy chain 6)
- Dync1h1 (dynein cytoplasmic 1 heavy chain 1)
- Six1 (SIX homeobox 1)
- Myh13 (myosin heavy chain 13)
- Myh15 (myosin, heavy chain 15)
- Myh7b (myosin heavy chain 7B)
- Pnpla3 (patatin like domain 3, 1-acylglycerol-3-phosphate O-acyltransferase)
- Myh3 (myosin heavy chain 3)
